Organism: Nakaseomyces glabratus CBS 138
Source: Gene Ontology annotations
Aspect: biological process
Evidence codes: IEA electronic annotation

Genes annotated directly (1):
- YFH1 (ferroxidase): acts upstream of or within, IEA

GO term: iron incorporation into metallo-sulfur cluster
The incorporation of iron into a metallo-sulfur cluster.
Identifier: GO:0018283
Synonyms: iron incorporation into metallo-sulphur cluster
Parent terms: is a iron-sulfur cluster assembly; is a metal incorporation into metallo-sulfur cluster
